# Purine Ribonucleoside Triphosphate Biosynthetic Process (GO:0009206)

Organism: Homo sapiens
Source: Enrichr library GO Biological Process 2026
Set type: genes annotated to a Gene Ontology biological process
Resource: http://www.geneontology.org/

Genes (14):
- ALDOA (aldolase, fructose-bisphosphate A)
- ATP5F1A (ATP synthase F1 subunit alpha)
- ATP5F1B (ATP synthase F1 subunit beta)
- ATP5F1C (ATP synthase F1 subunit gamma)
- ATP5PO (ATP synthase peripheral stalk subunit OSCP)
- COX11 (cytochrome c oxidase copper chaperone COX11)
- IMPDH1 (inosine monophosphate dehydrogenase 1)
- IMPDH2 (inosine monophosphate dehydrogenase 2)
- NME1 (NME/NM23 nucleoside diphosphate kinase 1)
- NME2 (NME/NM23 nucleoside diphosphate kinase 2)
- NUDT2 (nudix hydrolase 2)
- PRKAG2 (protein kinase AMP-activated non-catalytic subunit gamma 2)
- SLC25A13 (solute carrier family 25 member 13)
- TGFB1 (transforming growth factor beta 1)
